Compound: AZD-4547
Species: Homo sapiens
Database: DGIdb

Targets (6):
- FGFR1 (fibroblast growth factor receptor 1): inhibitor; ChEMBL, GuideToPharmacology
- FGFR2 (fibroblast growth factor receptor 2): inhibitor; ChEMBL, GuideToPharmacology
- FGFR3 (fibroblast growth factor receptor 3): inhibitor; ChEMBL, GuideToPharmacology
- FGFR4 (fibroblast growth factor receptor 4): inhibitor; ChEMBL, GuideToPharmacology
- IGF1R (insulin like growth factor 1 receptor): inhibitor; GuideToPharmacology
- KDR (kinase insert domain receptor): inhibitor; GuideToPharmacology
